# Hypoglycemic seizures

Organism: Homo sapiens
Source: Human Phenotype Ontology gene annotations

Genes with this phenotype in their diseases (28):
- AAAS (aladin WD repeat nucleoporin): Triple A syndrome (ORPHA:869, frequent)
- ABCC8 (ATP binding cassette subfamily C member 8): hyperinsulinemic hypoglycemia, familial, 1 (OMIM:256450); Autosomal dominant hyperinsulinism due to SUR1 deficiency (ORPHA:276575, frequent)
- AKT2 (AKT serine/threonine kinase 2): Hypoinsulinemic hypoglycemia and body hemihypertrophy (ORPHA:293964, very frequent)
- GCK (glucokinase): hyperinsulinemic hypoglycemia, familial, 3 (OMIM:602485, 2/5)
- GLUD1 (glutamate dehydrogenase 1): hyperinsulinism-hyperammonemia syndrome (OMIM:606762)
- GMPPA (GDP-mannose pyrophosphorylase A): Triple A syndrome (ORPHA:869, frequent)
- HADH (hydroxyacyl-CoA dehydrogenase): 3-hydroxyacyl-CoA dehydrogenase deficiency (OMIM:231530); Hyperinsulinism due to short chain 3-hydroxylacyl-CoA dehydrogenase deficiency (ORPHA:71212, very frequent); hyperinsulinemic hypoglycemia, familial, 4 (OMIM:609975, 1/2)
- HNF1A (HNF1 homeobox A): Hyperinsulinism due to HNF1A deficiency (ORPHA:324575, frequent)
- INSR (insulin receptor): hyperinsulinism due to INSR deficiency (OMIM:609968, 5/10)
- KCNJ11 (potassium inwardly rectifying channel subfamily J member 11): Autosomal dominant hyperinsulinism due to Kir6.2 deficiency (ORPHA:276580, frequent)
- MC2R (melanocortin 2 receptor): Familial glucocorticoid deficiency (ORPHA:361, frequent)
- MRAP (melanocortin 2 receptor accessory protein): Familial glucocorticoid deficiency (ORPHA:361, frequent)
- NNT (nicotinamide nucleotide transhydrogenase): Familial glucocorticoid deficiency (ORPHA:361, frequent)
- PCK1 (phosphoenolpyruvate carboxykinase 1): Phosphoenolpyruvate carboxykinase deficiency (ORPHA:2880, frequent)
- PCK2 (phosphoenolpyruvate carboxykinase 2, mitochondrial): Phosphoenolpyruvate carboxykinase deficiency (ORPHA:2880, frequent)
- PCSK1 (proprotein convertase subtilisin/kexin type 1): Obesity due to prohormone convertase I deficiency (ORPHA:71528, occasional)
- POGZ (pogo transposable element derived with ZNF domain): intellectual disability-microcephaly-strabismus-behavioral abnormalities syndrome (OMIM:616364, 1/2)
- POMC (proopiomelanocortin): Obesity due to pro-opiomelanocortin deficiency (ORPHA:71526, occasional); obesity due to pro-opiomelanocortin deficiency (OMIM:609734)
- PROP1 (PROP paired-like homeobox 1): pituitary hormone deficiency, combined, 2 (OMIM:262600)
- SLC16A1 (solute carrier family 16 member 1): exercise-induced hyperinsulinism (OMIM:610021)
- SLC25A36 (solute carrier family 25 member 36): hyperinsulinemic hypoglycemia, familial, 8 (OMIM:620211, 3/3)
- SLC37A4 (solute carrier family 37 member 4): Glycogen storage disease due to glucose-6-phosphatase deficiency type Ib (ORPHA:79259, occasional)
- STAR (steroidogenic acute regulatory protein): Familial glucocorticoid deficiency (ORPHA:361, frequent)
- TANGO2 (transport and golgi organization 2 homolog): Recurrent metabolic encephalomyopathic crises-rhabdomyolysis-cardiac arrhythmia-intellectual disability syndrome (ORPHA:480864, occasional)
- TBX19 (T-box transcription factor 19): Congenital isolated ACTH deficiency (ORPHA:199296, frequent)
- TRAPPC11 (trafficking protein particle complex subunit 11): Triple A syndrome (ORPHA:869, frequent)
- TXNRD2 (thioredoxin reductase 2): Familial glucocorticoid deficiency (ORPHA:361, frequent)
- UCP2 (uncoupling protein 2): Hyperinsulinism due to UCP2 deficiency (ORPHA:276556, occasional)

Identifier: HP:0002173
Parent terms: is a Hypoglycemia; is a Symptomatic seizures
